# negative regulation of response to oxidative stress (GO:1902883)

Organism: Mus musculus
Source: miEAA, GO Annotations indirect mature

microRNAs (1):
mmu-miR-9-5p
